Gene set: Myocyte Dysfunction in Hypoparathyroidism
Species: Homo sapiens
Database: Enrichr library Elsevier Pathway Collection
Set type: genes taking part in a curated pathway
Resource: http://www.transgene.ru/disease-pathways/

Genes (18):
RAC1, SLC8A1, NFATC1, TTN, JUN, AKT1, CACNA1S, MYOD1, FOXO1, CMD1F, MEF2C, TRPC1, NEB, MAP2K1, MYOG, MAPK3, TRPV2, PTK2
